Disease: Butterfly-shaped pigmentary macular dystrophy
Species: Homo sapiens
Database: DisGeNET, all sources
UMLS: C4511237
Class: Disease or Syndrome

Score 0.3 or more (3):
CTNNA1, PRPH2, OTX2

Score below 0.1, mostly text-mined (4):
PRPH HTRA1 TST CYP4V2
